Organism: Rattus norvegicus
Source: Alliance of Genome Resources disease annotations
Evidence codes: IEA electronic annotation

Associated genes (1):
- Cenatac (centrosomal AT-AC splicing factor): implicated via orthology, IEA based on CENATAC (Hsa)

Disease: mosaic variegated aneuploidy syndrome 4
A mosaic variegated aneuploidy syndrome that is characterized by mosaic aneuploidy, patients have microcephaly, mild developmental delay, and mild maculopathy and that has material basis in compound heterozygous mutation in the CENATAC gene on chromosome 11q23.
Identifier: DOID:0060981
Synonyms: MVA4
Parent terms: is a autosomal recessive disease; is a mosaic variegated aneuploidy syndrome
